Disease: Noonan syndrome 3
Species: Homo sapiens
Database: GenCC gene-disease validity submissions
Identifier: MONDO:0012371

Genes (1):
- KRAS (KRas proto-oncogene, GTPase): definitive (autosomal dominant, Ambry Genetics); strong (autosomal dominant, Genomics England PanelApp) PMID:21396583; strong (autosomal dominant, Labcorp Genetics (formerly Invitae)) PMID:19396835; definitive (autosomal dominant, G2P) PMID:16474405 PMID:16773572; 1 more
